Biliary cell, Liver
Homo sapiens, CellMarker 2.0

Papers: Cholangiocyte organoids can repair bile ducts after transplantation in the human liver. Science (New York, N.Y.) 2021 (PMID 33602855)
Tissue: Liver
Condition: normal

Marker genes (4):
- CFTR (CF transmembrane conductance regulator): experiment (PMID 33602855)
- EPCAM (epithelial cell adhesion molecule): experiment (PMID 33602855)
- KRT19 (keratin 19): experiment (PMID 33602855)
- KRT7 (keratin 7): experiment (PMID 33602855)
